microRNA set: IAH1
Species: Homo sapiens
Database: miEAA, NPInter mature

microRNAs (29):
hsa-miR-103a-2-5p hsa-miR-1282 hsa-miR-1297 hsa-miR-136-3p hsa-miR-15b-5p hsa-miR-16-1-3p hsa-miR-188-3p hsa-miR-195-3p hsa-miR-196b-3p hsa-miR-221-3p hsa-miR-26a-2-3p hsa-miR-26b-3p hsa-miR-30a-3p hsa-miR-30b-3p hsa-miR-30c-1-3p hsa-miR-30d-3p hsa-miR-30e-3p hsa-miR-324-3p hsa-miR-338-3p hsa-miR-3529-5p hsa-miR-379-3p hsa-miR-424-5p hsa-miR-450b-3p hsa-miR-497-3p hsa-miR-503-3p
hsa-miR-507 hsa-miR-532-3p hsa-miR-635 hsa-miR-662
